Organism: Xenopus tropicalis
Source: Alliance of Genome Resources disease annotations
Evidence codes: IEA electronic annotation

Associated genes (1):
- ostm1 (osteopetrosis associated transmembrane protein 1): implicated via orthology, IEA based on OSTM1 (Hsa), Ostm1 (Mmu)

Disease: autosomal recessive osteopetrosis 5
An osteopetrosis characterized by autosomal recessive inheritance that has material basis in mutation in the OSTM1 gene on chromosome 6q21.
Identifier: DOID:0110939
Synonyms: infantile malignant osteopetrosis 3; OPTB5; OSTM1-RELATED CONDITION
Parent terms: is a autosomal recessive disease; is a osteopetrosis
